PMC6281425-oncotarget-09-36110-s002.xlsx-DEG UP-Unnamed 1
Homo sapiens, Enrichr library Rummagene signatures

Study: PMC6281425
Set type: gene sets mined from supplementary tables of open-access papers
Resource: https://rummagene.com/

Labelled up (650):
ABCA5, ABCA6, ABCB1, ABCG2, ABI3BP, ABRACL, ACKR3, ACTA2, ACVRL1, ADAM23, ADAMTS1, ADAMTS6, ADCY4, ADGRG6, ADGRL2, ADGRL4, AKAP12, ALDH1A1, ALX1, ANGPT2, ANKRD50, ANKRD55, ANO2, ANO4, ANO6,
ANPEP, APH1B, APP, ARHGAP24, ARHGAP28, ARHGAP31, ARHGDIB, ARHGEF6, ARHGEF7, ARL15, ARL6IP5, ARSJ, ART4, ATG4A, ATOSA, ATP1B3, ATP6V1A, ATP8A1, ATP8B1, BACE2, BAZ2B, BBS2, BBS9, BDH2, BEX4,
BICD1, BMP6, BMPR2, BMX, BNC1, BNC2, BRD10, BTG2, CACHD1, CACNA2D1, CADPS2, CALCRL, CALD1, CALHM5, CARD6, CASP12, CAVIN2, CCDC85A, CCL2, CCN2, CCNG1, CD109, CD164, CD200, CD34,
CD36, CD59, CD63, CD9, CD93, CDC50A, CDH13, CDH2, CDH5, CDK17, CDKL5, CEMIP2, CFAP54, CFH, CFHR1, CFHR2, CFI, CGNL1, CHN2, CLEC14A, CLEC1A, CLU, CNTLN, COBLL1, COL4A1,
COL4A2, COL5A2, CPPED1, CPQ, CSGALNACT1, CSRNP2, CTSB, CTSK, CTSO, CTTNBP2NL, CXCL10, CXCL11, CXCR4, CYFIP2, CYRIA, CYYR1, DAB2, DACH1, DAPK1, DCBLD1, DDR2, DDX17, DGKE, DIPK2A, DIPK2B,
DIXDC1, DNAAF11, DNAJA4, DNAJB4, DNAJC13, DNAJC18, DOCK1, DOCK10, DOCK4, DOP1A, DPYSL3, DRAM1, DYNC1LI2, DYNLT5, DZIP1, ECE1, EDN1, EFEMP1, ELAPOR2, ELMO1, ELOVL4, EMCN, EML1, ENG, ENTPD1,
EOGT, EPAS1, EPB41L3, EPB41L4A, EPHA4, ERC2, ERG, ERMP1, ESAM, ESM1, EXOC6, F2R, F2RL2, FABP4, FAM124B, FAM171B, FAM174B, FAR2, FAT4, FBN1, FBN2, FCHSD2, FEZ1, FGD4, FGF16,
FGF5, FILIP1L, FKBP10, FLI1, FLT1, FN1, FNBP1L, FOCAD, FOXO1, FRMD4A, FRMD4B, FSTL1, FYN, FZD4, GAB1, GABARAPL2, GABBR2, GALNT1, GASK1B, GBP1, GBP2, GBP3, GIMAP4, GIMAP6, GIMAP7,
GIMAP8, GIPC2, GJA1, GJC1, GLCE, GLG1, GLIPR1, GMFG, GNA14, GNAQ, GNG11, GNPTAB, GNS, GPR137B, GRAMD1C, GRB14, GSK3B, GUCY1A2, H1-3, H4C1, H4C11, H4C12, H4C13, H4C14, H4C15,
H4C16, H4C2, H4C3, H4C4, H4C5, H4C6, H4C8, H4C9, HACD4, HCLS1, HDGFL3, HDX, HECW2, HGSNAT, HHEX, HHIP, HMBOX1, HMCN1, HOOK3, HTRA1, ICA1, ID3, IFI44, IFI44L, IFIH1,
IFITM2, IFITM3, IFNAR2, IGF2BP3, IGFBP7, IL13RA1, IL18R1, IL33, IL33R, IL6ST, ITFG1, ITGA2, ITGA5, ITGAV, ITGB3, ITGB8, ITM2B, ITPR2, JAK1, JAK2, JAM3, JCAD, KCNAB1, KCNJ2, KCTD12,
KDR, KIAA0040, KIAA0825, KIAA1549L, KIT, KITLG, KLF12, KLF7, KLHL13, KLHL6, KLHL9, L3MBTL3, LAMA4, LAMB1, LAMC1, LCA5, LDB2, LIPG, LOX, LPAR6, LPCAT2, LRCH2, LRIG3, LRRC8B, LRRC8C,
LRRFIP1, LTBP1, LUZP1, LXN, LY96, LYVE1, MACF1, MAGED2, MAML3, MAN1A1, MANSC1, MAP2, MAPRE2, MAST4, MBD5, MDM2, MEDAG, MEF2C, MEGF8, MEIS1, MEIS2, MGAT4A, MGP, MGST2, MGST3,
MIPOL1, MLIP, MLLT11, MMP1, MMP10, MMP16, MMP2, MMRN1, MPDZ, MPZL2, MPZL3, MRAP2, MSN, MTAP, MTRES1, MTSS1, MTUS1, MX1, MX2, MYCT1, MYH10, MYL12A, MYL12B, MYL6, MYO1D,
MYO1E, MYO5A, MYO6, NAALADL2, NCOA7, NECAP2, NEGR1, NETO2, NFAT5, NFIB, NHSL1, NHSL2, NID1, NID2, NIPSNAP3A, NIPSNAP3B, NLGN1, NMRK1, NOL4L, NOX4, NRCAM, NREP, NRG1, NRIP3, NRP2,
NSMCE2, NTAN1, NTN4, NUAK1, OAS2, OS9, OSTF1, P4HA3, PALMD, PAM, PAPSS1, PAPSS2, PARD3B, PARP14, PARP9, PCDH17, PCMTD1, PDCD1LG2, PDE3A, PDE4B, PDE7B, PDGFD, PEAK1, PECAM1, PELI1,
PFN2, PGAP1, PGM2L1, PHACTR2, PHEX, PIEZO2, PIK3C2A, PIK3R1, PIK3R3, PKHD1L1, PKIA, PLA2G4A, PLA2G4C, PLA2R1, PLCB1, PLCL1, PLD1, PLEKHA1, PLEKHG1, PLOD2, PLS3, PLSCR4, PNP, POFUT4, POGLUT2,
PON2, POPDC1, POSTN, PRCP, PRDM1, PREX2, PRKACB, PRKAR2B, PRKCH, PRKD1, PROS1, PRRG1, PRSS23, PRUNE2, PRXL2A, PSTPIP2, PTCHD4, PTGFRN, PTGR1, PTGS2, PTPRB, PTPRD, PTPRE, PTPRK, PTX3,
PUS10, PXDN, QKI, QPCT, RAB13, RAB30, RAB3B, RALA, RALB, RALGAPA2, RANBP6, RAPGEF4, RAPGEF5, RARB, RASGRF2, RASGRP3, RASSF2, RASSF8, RECK, RESF1, RFTN2, RGCC, RGL1, RGS2, RGS4,
RGS5, RGS7BP, RHOBTB1, RHOJ, RIC1, RIMKLB, RIN2, RNASE1, RNF144B, RNF152, RNF180, ROBO1, ROBO4, RORA, RPS27L, RPS6KA2, RRM2B, S1PR1, SAMD9L, SARAF, SASH1, SCARB2, SEC14L1, SEL1L3, SELE,
SELL, SEMA3D, SERPINE2, SESN1, SESN3, SESTD1, SGIP1, SGK1, SH3BGRL, SH3BGRL2, SH3BP5, SH3D19, SHROOM4, SKIL, SLC12A2, SLC16A1, SLC16A6, SLC1A1, SLC38A2, SLC40A1, SLC44A5, SLC9B2, SLFN11, SLFN13, SLIT2,
SMAD1, SNAP23, SNAPC3, SNCA, SNRK, SNTB2, SORBS2, SP100, SP110, SPARC, SPAST, SPATA18, SPATA6, SPATS2, SPOCK1, SRD5A3, SRGN, SRPX, SRPX2, SSH2, ST6GAL1, ST6GALNAC3, ST8SIA4, STAU2, STEAP1,
STEAP1B, STOM, STX12, SULF2, SULT1B1, SULT1C3, SULT1C4, SWAP70, SYT1, SYT11, SYT14, TACC1, TANC1, TBC1D5, TBCK, TCF4, TCIM, TEK, TENM3, TFEC, TFPI, TGFB1, TGFBR2, THBS1, THSD7A,
TIA1, TIGAR, TLE4, TLL1, TLR4, TM2D2, TM4SF1, TM6SF1, TMEM200A, TMEM217, TMEM217B, TMEM47, TMEM59, TMLHE, TNFSF10, TNFSF15, TNFSF4, TNIK, TOX, TP53INP1, TPM1, TPM2, TSPAN12, TSPAN13, TSPAN15,
TSPAN18, TSPAN6, TUBA1A, UACA, UCHL1, UHRF2, UTRN, UVRAG, VAV3, VEPH1, VGLL3, VIM, VPS13C, VPS35L, VPS39, VPS41, VWA5A, VWF, WASF3, WASHC5, WLS, WSB1, WWTR1, YAE1, YPEL2,
ZDHHC13, ZDHHC21, ZFPM2, ZMAT1, ZMAT3, ZNF117, ZNF287, ZNF436, ZNF486, ZNF490, ZNF506, ZNF521, ZNF595, ZNF597, ZNF618, ZNF679, ZNF708, ZNF716, ZNF718, ZNF722, ZNF726, ZNF728, ZNF732, ZNF735, ZNF90
